# abnormal eyelid development

Organism: Mus musculus (genes given as human orthologs)
Source: Harmonizome dataset MPO Gene-Phenotype Associations
Set type: phenotype
Association: gene-phenotype associations from phenotyping studies of knockout mice
Measurement: association by various assays depending on phenotype

aberrant formation of the skin folds covering the front of the eyeball (Mammalian Phenotype Ontology, MP_0009651)

Genes (23):
ALX3, IKZF2, SEC24B, TCF7L1, LRP6, OSR2, VANGL2, APAF1, NECTIN1, LUZP1, IGF2, EGFR, MAP3K1, TBX10, NFIB, DSC1, TGFA, PPP1R13L, JUN, LIMK2, PAX6, SFN, ADAM17

Link: http://www.informatics.jax.org/searches/Phat.cgi?id=MP:0009651
